Organism: Xenopus laevis
Source: Alliance of Genome Resources disease annotations
Evidence codes: IEA electronic annotation

Associated genes (2):
- bach2.L (BTB domain and CNC homolog 2 L homeolog): implicated via orthology, IEA based on BACH2 (Hsa)
- bach2.S (BTB domain and CNC homolog 2 S homeolog): implicated via orthology, IEA based on BACH2 (Hsa)

Disease: immunodeficiency 60
A combined T cell and B cell immunodeficiency characterized by variably decreased immunoglobulin production, decreased T-regulatory cells, overall impaired lymphocyte maturation, inflammatory bowel disease and recurrent sinopulmonary infections that has material basis in heterozygous mutation in the BACH2 gene on chromosome 6q15.
Identifier: DOID:0111954
Synonyms: BRIDA; IMD60; immunodeficiency 60 and autoimmunity; immunodeficiency and autoimmunity, BACH2-related
Parent terms: is a autosomal dominant disease; is a combined T cell and B cell immunodeficiency
